muc3
Homo sapiens, Harmonizome dataset GeneRIF Biological Term Annotations

Set type: biological term
Association: gene-biological term associations from literature-supported statements describing functions of genes
Measurement: association by literature curation

Genes (8):
- BMAL1 (basic helix-loop-helix ARNT like 1)
- MUC17 (mucin 17, cell surface associated)
- MUC2 (mucin 2, oligomeric mucus/gel-forming)
- MUC3A (mucin 3A, cell surface associated)
- MUC3B (mucin 3B, cell surface associated)
- MUC4 (mucin 4, cell surface associated)
- MUC5AC (mucin 5AC, oligomeric mucus/gel-forming)
- SERPINE1 (serpin family E member 1)
